PD181326
Homo sapiens, Probes & Drugs

Targets (4):
- DRD1 (dopamine receptor D1): biochemical pActivity 7.09
- ADRA1B (adrenoceptor alpha 1B): biochemical pActivity 6.57
- ADRA1A (adrenoceptor alpha 1A): biochemical pActivity 8.65
- DRD2 (dopamine receptor D2): biochemical pActivity 6.14
